microRNA set: GO0016265 death
Species: Mus musculus
Database: miEAA, miRWalk GO mature

microRNAs (5):
- mmu-miR-24-3p
- mmu-miR-132-3p
- mmu-miR-223-3p
- mmu-miR-362-5p
- mmu-miR-340-5p
